Organism: Homo sapiens
Source: Probes & Drugs

Targets (6):
- LPAR6 (lysophosphatidic acid receptor 6): cellular pActivity 7.24
- LPAR5 (lysophosphatidic acid receptor 5): cellular pActivity 8.09
- LPAR4 (lysophosphatidic acid receptor 4): cellular pActivity 8.31
- LPAR1 (lysophosphatidic acid receptor 1): cellular pActivity 7.62
- LPAR3 (lysophosphatidic acid receptor 3): cellular pActivity 9.36
- LPAR2 (lysophosphatidic acid receptor 2): cellular pActivity 6.83

Compound: PD081961
